GO term: negative regulation of hypoxia-induced intrinsic apoptotic signaling pathway
Species: Rattus norvegicus
Database: Gene Ontology annotations
Description: Any process that stops, prevents or reduces the frequency, rate or extent of hypoxia-induced intrinsic apoptotic signaling pathway.
Identifier: GO:1903298
Synonyms: down regulation of intrinsic apoptotic signaling pathway in response to hypoxia; down-regulation of intrinsic apoptotic signaling pathway in response to hypoxia; downregulation of intrinsic apoptotic signaling pathway in response to hypoxia; negative regulation of hypoxic stress-induced intrinsic apoptotic signaling pathway; negative regulation of intrinsic apoptotic signaling pathway in response to hypoxia
Parent terms: is a negative regulation of cellular response to hypoxia; is a regulation of hypoxia-induced intrinsic apoptotic signaling pathway; is a negative regulation of intrinsic apoptotic signaling pathway
Regulates: negatively regulates intrinsic apoptotic signaling pathway in response to hypoxia
Aspect: biological process
Evidence codes: IBA biological aspect of ancestor; IDA direct assay; IEA electronic annotation; IGI genetic interaction; IMP mutant phenotype; ISO sequence orthology

Genes annotated directly (8):
- Pink1 (PTEN induced kinase 1): involved in, IEA; ISO
- Hyou1 (hypoxia up-regulated 1): involved in, IDA (occurs in neuron) PMID:11231630; IBA; ISO
- Nol3 (nucleolar protein 3): involved in, IDA PMID:10590251
- Map2k1 (mitogen activated protein kinase kinase 1): involved in, IGI with UniProtKB:P06733 (occurs in cardiac myoblast; happens during cellular response to hypoxia) PMID:15459207; IMP (occurs in cardiac myoblast) PMID:15459207
- Pik3cb (phosphatidylinositol-4,5-bisphosphate 3-kinase, catalytic subunit beta): involved in, ISO
- Kdm6a (lysine demethylase 6A): involved in, IMP PMID:30887465
- Tmbim6 (transmembrane BAX inhibitor motif containing 6): involved in, ISO
- Eno1 (enolase 1): involved in, ISO
